Organism: Homo sapiens
Source: ChEA3 tissue library, other lower GI
Content: genes co-expressed with the factor in samples of this tissue

Co-expressed genes (300):
RP11-248B24.5, AC073135.3, MTNR1A, FRG2FP, SPP1, RP11-44F14.4, AC009892.9, ADAMTS15, RP11-485B17.10, SCGB1C1, SEMA4B, RP11-143E21.1, BCL2L12P1, PRDX2P4, CHCHD2P4, RPSAP64, CT476828.11, CT476828.22, IGLVI-63, VN1R38P, RP11-434D2.10, ABCD1P3, AC079325.5, LEFTY1, VN1R7P,
TUBB7P, TNFAIP2, PRSS22, SBNO2, RP11-347H15.1, KIR3DL2, KIR2DL2, HDAC7, PAPLN, RP1-288M22.1, KRTAP5-3, RP11-588F10.1, TMEM252, CH507-9B2.5, AC017104.4, LIF, AC104698.2, RP11-358N4.3, CTC-523E23.9, CTA-221G9.10, AC005740.4, ADCY3, IGLV1-62, HAP1, TBXT,
TUBB8P10, PLXNB1, DUSP5P2, CSF2RBP1, WASF5P, C1R, AC092566.1, RP11-393B14.2, CTD-2545G14.2, RP11-250H24.7, CTTN, RP11-81M19.3, CTD-3187F8.15, B4GALNT3, LAMA5, TUBGCP6, BCL6, MAPK8IP3, SLC34A2, LL22NC03-102D1.16, RP11-404F10.6, COL18A1, CNTROB, ADRA2A, NIBAN2,
ERN1, AC009491.2, TREML1, CHRD, TRBJ2-2, AP000351.1, RP1-151B14.9, RP11-440D17.2, AC087762.1, SLC25A38P1, CYBA, IGHV3-57, CT45A10, NANOGP10, HLA-DRB9, PAX8, KIR2DS2, APCDD1, MYO9B, RP11-302F12.1, TNS2, CTSB, RP11-21G20.4, RP11-317O24.3, RP11-568J23.7,
RP11-88I21.1, XXBAC-B33L19.10, XXYAC-YM21GA2.1, LPCAT1, FLII, STAT6, FTLP12, OBP2A, FBLN2, AC007881.4, CDK5RAP3, PLEKHG3, CH17-60O17.1, HLA-DRB2, ATP6V0CP2, RP11-98L5.4, SLC25A1P3, CTD-2533K21.3, AP5B1, IRF9, SDHDP6, CLK2, TMEM63A, CPXM1, MGLL,
TPD52L2, C4B_2, MAGEA9, POLR2LP1, RP11-815I9.3, DDX39B, NANOGP3, GNLY, CCNL2, RP11-321E2.5, GPR25, LRRC41, PLXND1, GOLGA2P3Y, PKDCC, DENND4B, RP11-336N8.1, RP11-561C5.1, PFKL, FLOT2, CTA-150C2.20, FAM90A18, FAM90A19, WBP1LP4, CH507-9B2.1,
TYMP, RP11-48L13.1, LZTR1, TAF1C, GUSBP12, TSC2, IFNA10, RP11-347C12.9, RP4-799G3.1, SYMPK, LIM2, RHOXF1P2, SALL4P5, MEGF6, NRBP2, TTLL12, WDR45B, AC006539.6, ANXA2, UQCRHP3, RP11-402P6.5, RP11-40A7.2, RP11-56P9.11, THBD, AC003958.6,
RHPN2, C1S, NADK, CTD-2555K7.3, PRSS57, AOX1, SIN3B, COMP, RP5-996D20.3, SLC17A9, SAFB, RP5-905H7.7, H4C7, RNF10P1, GGA3, TYK2, JPT2, RPL7AP64, ENO1, KAT2A, SEPTIN5, OR2Z1, SRRT, TSPAN17, MICAL1,
RP11-160C18.4, POLG, AC007560.1, LPIN3, SIGLEC7, ACAP3, SYNGAP1, RP11-178C3.7, DEFA9P, C4A, NXF1, RGL3, AP000860.2, ARHGEF1, SF1, FAM156A, SMIM11P1, SEMA4C, PARP10, SNRNP70, SUMO2P5, HLA-E, RP11-241N4.2, CTC-507E12.1, FAM166AP5,
RP11-170L3.6, MATCAP1, NFE2L1, C2CD4A, SLC6A6, SOHLH1, EMILIN2, RP5-1003J2.4, RP11-545G3.2, PHKG1P2, THEMIS3P, GU182343.1, OR51A2, SGSM2, LAMB3, PHC2, RP11-432I13.5, RP3-495O10.1, KRT16P5, RP11-737G21.1, CTD-2197M16.1, IL2RB, TRIP10, RP4-738P11.4, MBTPS1,
ZMIZ2, RPS6KA4, TEX101, KIR3DL1, RPLP0P1, PTCRA, PSAP, CCDC57, GIGYF1, OR10Q1, GRIPAP1, MAN2C1, AL022345.10, TMEM97P1, PLXNA3, LDHA, BAGE5, RANGAP1, PSMA6P3, PLEKHG5, STK25, ATP11A, FAM171A1, DAPK1, MT2P1,
CENPT, PISD, UCKL1, SLC16A3, RP11-237P21.1, U2AF2, FTH1P27, AK4P3, FAM90A15, CNN2P11, KSR1, RP11-96J15.2, MLXIP, RP11-790J24.2, PTGER4P2, FKBP1A, HSPE1P24, RP11-27G13.4, RPL35AP4, KIF12, AC007568.1, CYBC1, LBP, TTLL3, PPIA

Transcription factor: TLX3 (T cell leukemia homeobox 3)
